Orofaciodigital syndrome type 2 ORPHA:2751
Homo sapiens, Enrichr library Orphanet Augmented 2021

Set type: genes associated with a disease
Resource: http://www.orphadata.org/

Genes (101):
ANKRD26, POLK, USP45, MBD5, ANKRD36C, DMXL1, CEP44, PHF3, KRIT1, CEP350, UBE3A, STRN3, GCC2, MATR3, ZNF148, TEX9, PIBF1, USP47, EFCAB6, STXBP4, ICE2, PDS5B, ASH1L, SKIC3, CARF,
ANKRD36, CHD9, CEP162, ZNF644, TAOK1, CEP83, USP33, CEP57L1, ATRX, ZZZ3, PUS7L, CCDC66, CFAP97, ZNF638, TBCK, CCDC91, CCDC171, RO60, RB1CC1, AKAP9, CCP110, RUFY2, TMEM67, NEMF, TRIM23,
AHI1, MIGA1, EEA1, MAP4K5, NEK1, MKLN1, CUL5, RBM41, ZNF451, INTU, ERCC4, RAB3GAP2, AK9, PHIP, CPLANE1, MAN1A2, KIF3A, KIAA0586, CEP97, TTC21B, TBC1D32, USP37, TOGARAM1, IFT81, KATNAL1,
DZIP3, MINDY2, RSF1, SHPRH, MYO9A, BDP1, ZNF292, ERCC6L2, BBX, PPP1R12A, PPIP5K2, TTBK2, REV3L, PCNX4, ICA1L, TRIP11, CEP290, SECISBP2L, FER, CLASP2, RPGRIP1L, SENP6, PCM1, HACE1, CSPP1,
UBR1
